# congenital disorder of glycosylation type IIb

Organism: Xenopus tropicalis
Source: Alliance of Genome Resources disease annotations
Evidence codes: IEA electronic annotation

A congenital disorder of glycosylation type II that has material basis in an autosomal recessive mutation of the MOGS gene on chromosome 2p13.1.

Associated genes (1):
- mogs (mannosyl-oligosaccharide glucosidase): implicated via orthology, IEA based on CWH41 (Sce), MOGS (Hsa)

Identifier: DOID:0070254
Synonyms: CDG2B; CDG IIB; CDGIIB; congenital disorder of glycosylation type 2B; glucosidase I deficiency; MOGS-CONGENITAL DISORDER OF GLYCOSYLATION
Parent terms: is a congenital disorder of glycosylation type II; is a autosomal recessive disease
